ZNF443 (zinc finger protein 443)
Homo sapiens, ChEA3 tissue library, all tissues

Content: genes co-expressed with the factor in samples of this tissue

Co-expressed genes (300):
RP11-384B12.2 ANKRD26P4 ATP5MFP6 ZNF799 RP4-593M8.1 CTD-3105H18.16 MBOAT4 GSKIP DNA2 CBX5 CATSPERT RO60 SKP1 HIGD1A CACUL1 NPRL2 ZNF761 LIPT1 GS1-115G20.2 SIKE1 NCAPD2P1 SACK1F ACTG1P10 BZW1 CALM2
MORF4L1 RPSAP40 BAGE5 WRN PROSER1 INSR SFMBT1 MRS2 DDX55P1 ZNF623 CYP2D8P SHH PLEKHA5 EVA1A BARD1 WSB1 OTX2 IQCH ELAPOR1 RLIMP1 ZBED11 SRP9 TTC5 UBE4A SH2D4B
NPC1L1 THUMPD1 DLGAP5 TVP23CP2 USP31 FASTKD2 BTBD10 RP3-401D24.1 TSG101 NUP35 RNF34 ZNF790 HDAC8 PHB1P13 PAFAH1B2 LARP4 PDE6C ZNF286A RP11-456J20.1 PRND CTD-2554C21.2 FBXL13 SNRPN ANKRD10 HESX1
SBNO1 NR6A1 PRDX3 C1QL3 ZFHX4 ENPP7P6 TSPAN6 ORC3 TMEM254 TNFRSF4 PAIP1 PTBP2 PPFIBP2 AASS BRCA2 CYP4Z1 VSIG10 MRPL42 PES1P2 SLIT2 XRCC5 AC226119.4 ENAH ZNF840P IDH1
HAUS6P1 GEMIN5 HSPE1-MOB4 CCT8 MIX23P3 ENPP5 C17orf78 RP11-1365D11.1 HOXB1 RNF113B NUDT16L2P ZNF677 MAPK1IP1L AK4 NAA25 USP45 ATP6V1D ZNF714 PIK3R3 AC011242.5 DCLRE1C RP11-52I18.1 CXADR RIIAD1 CEP162
BMPER RP3-454G6.2 TTK RP11-583F2.6 CHD7 GLS2 C11orf58 ARL1 AC011043.2 AC011841.1 DPYSL2 KPNA7 INTS9 ZNF44 CASP2 TMEM128 CSNK1G3 ZNF121 TADA1 NLRP9 SLC44A1 SUCLA2 EFHC1 TAF1B ZNF813
BAG4 KLHL7 RP11-420K10.1 AP004289.1 PSMB3 FDFT1 TUBA1A REC114 RP11-217O12.1 ETNK1 TUBB8P7 WEE2 PSMC6 MRPS14 DET1 FNBP1L TPRXL EBLN1 NLRP4 DCUN1D1 CTC-455F18.3 RP11-834C11.7 GDF9 CCDC138 TMEM230
BBS9 HAUS1 NLRP11 PRPF40A ARID2 KIAA0753 ZNF253 C11orf40 SLC35A5 SCOC CH17-64J14.4 BZW1P2 CHEK2P2 CDK7 MYL6BP1 SMAP1 SUMO1 RNF111 ZNF43 RP1-253B10.1 ACCSL OOEP CDH2 ESRP1 SINHCAF
FANCM EIF4E SEC22A TECTA UFL1 BTF3L4 SPICE1 IWS1 SENP8 CUL5 MRPS18A KPNA2 YTHDF2 SLC7A14 SKIL HSF2BP ACTR3C TUBB7P CNNM1 MTF2 RAD54B ARMC2 CTD-2336H13.1 BTG4 TUBB8
HMGXB4 HDAC2 NAA15 ANO5 TMEM236 TRIM77 BCL2L10 RP11-5N19.3 MIS18A G3BP1 PIAS1 RAX2 UBE2G1 NLRP13 RAB3D ILF2 ADPRM C6orf62 ACTL8 TMEM41B SLC30A7 DPPA3 ESCO2 PSMB5 UGT8
ANP32E H1-1 CDC25C MTPAP GSTCD ZNF93 ZFP69B HNRNPC MAPK10 WDR20 CFAP92 IPO5P1 UNC13C CDC23 ZNF649 CCNG1 TUBB8P4 GEMIN7 ZRSR2P1 PPIL4 GNAI3 DCP2 SMC3 PSMD14 ERCC6L2
SKA1 CREB3 ZNF141 CTTNBP2 UBA3 KLHDC9 MSH2 TBL1XR1 POLB KIFBP MID1 FANCB LDHB PGM3 ASF1A OR52H1 ZNF286B SMARCAD1 C1GALT1C1 FAM117B CHST9 SRBD1 SOHLH2 RBBP4 LCMT1
